Organism: Drosophila melanogaster
Source: TargetScan Fly 7.2
Method: predicted from conserved seed matches in 3' UTRs; 8mer sites are usually the strongest, then 7mer-m8 and 7mer-A1

Predicted targets whose best site is 7mer-a1 (90):
AdamTS-A, Adk2, Ald2, app, Atpalpha, axed, beat-IIIc, Bem46, betaggt-I, bru3, CG10710, CG11357, CG11760, CG12730, CG14572, CG14829, CG15283, CG16711, CG1888, CG3078, CG31195, CG31468, CG31760, CG42526, CG44355,
CG45049, CG45263, CG46320, CG4911, CG5196, CG7220, CG7781, CG7970, CG7985, CG8065, CG8910, CngA, Cul3, Cyp312a1, Cyp4s3, dnr1, dpr14, Drep2, dtn, DUBAI, Eip63F-1, fkh, fog, Frq1, Gagr,
Gdap1, Ggamma1, GluRIB, Glut1, hbt, HDAC4, jet, Lim1, Lkb1, msps, Mtk, na, NaCP60E, Octbeta1R, okr, Pa1, pain, PGRP-SC1b, pigs, Pino, Ptp36E, Rbp9, Scm, scrt, sigmar,
sim, Sk2, Slh, sns, Snx27, Su(dx), Su(Tpl), Teh1, TMEM216, Tom20, tws, Ubqn, Usf, Vav, Yip1d1

Predicted targets whose best site is 7mer-m8 (62):
- 2mit (2mit)
- AP-1gamma (Adaptor Protein complex 1, gamma subunit)
- Ca-Ma2d (Ca[2+] channel Muscle-specific alpha2/delta subunit)
- CanB2 (Calcineurin B2)
- CG10345 (uncharacterized protein)
- CG10492 (uncharacterized protein)
- CG10947 (uncharacterized protein)
- CG11883 (uncharacterized protein)
- CG12025 (uncharacterized protein)
- CG13950 (uncharacterized protein)
- CG1513 (uncharacterized protein)
- CG17193 (uncharacterized protein)
- CG17841 (uncharacterized protein)
- CG18480 (uncharacterized protein)
- CG2258 (uncharacterized protein)
- CG34251 (uncharacterized protein)
- CG42346 (uncharacterized protein)
- CG42709 (uncharacterized protein)
- CG45002 (uncharacterized protein)
- CG6191 (uncharacterized protein)
- DCP2 (Decapping protein 2)
- DIP-alpha (Dpr-interacting protein alpha)
- Drep1 (DNA fragmentation factor-related protein 1)
- fab1 (fab1 kinase)
- fmt (fiery mountain)
- fne (found in neurons)
- form3 (formin 3)
- Galphai (G protein alpha subunit i)
- Gbs-76A (Glycogen binding subunit 76A)
- GlyT (Glycine transporter)
- hh (hedgehog)
- Hph (HIF prolyl hydroxylase)
- ImpL2 (Ecdysone-inducible gene L2)
- KaiR1D (Kainate-type ionotropic glutamate receptor subunit 1D)
- kairos (kairos)
- Kdsr (3-ketodihydrosphingosine reductase)
- Kul (Kuzbanian-like)
- ltl (larval translucida)
- lute (lute)
- MetRS-m (Methionyl-tRNA synthetase, mitochondrial)
- MRP (Multidrug-Resistance like Protein 1)
- Mulk (Multi-substrate lipid kinase)
- mura (murashka)
- norpA (no receptor potential A)
- pds5 (precocious dissociation of sisters 5)
- Proc-R (Proctolin receptor)
- Psf3 (Partner of Sld Five 3)
- Ptp61F (Protein tyrosine phosphatase 61F)
- Ptpmeg2 (Protein tyrosine phosphatase Meg2)
- Rab11 (Rab11)
- rdgB (retinal degeneration B)
- Rim2 (Replication in mitochondria 2)
- Saf-B (Scaffold attachment factor B)
- Smg5 (Smg5 nonsense mediated mRNA decay factor)
- stx (stuxnet)
- Swim (Secreted Wg-interacting molecule)
- trx (trithorax)
- Tsp26A (Tetraspanin 26A)
- tun (tungus)
- Ubx (Ultrabithorax)
- vg (vestigial)
- Vha68-2 (Vacuolar H[+] ATPase 68 kDa subunit 2)

Predicted targets whose best site is 8mer (85):
HIP-R Calx msl-1 HisT CG10469 Tollo Nmdar2 jvl Sec61gamma CG31323 Gug LRR CG3857 SuUR par-6 px haf CG32647 inc CG8944 DIP-delta Nmdar1 CG12106 Bsg Ythdc1
CG4332 LRP1 skd ths rg Dgk Dhit ct Mid1 beat-Vc CG13893 nAChRalpha1 CG46315 crol Nckx30C CG4558 CG15465 CG10494 Dolk Nop17l tral CG43732 JhI-21 frma cpx
Pcyt1 Meics CG31296 CG1172 roq Evi5 CG45101 nmo nAChRalpha7 EndoB AGO1 CG13197 Zasp66 HIP stv fs(1)K10 Srp54k Der-1 CG42613 svr nAChRbeta2 CG43116 Octalpha2R CG42741 Lk6
Cbp80 NetB gish CG14505 dcma CG6231 CG12768 CG3638 nAChRalpha4 Awh

microRNA family: miR-999-3p
